Gene set: G44444MB
Species: Homo sapiens
Database: Harmonizome dataset GlyGen Glycosylated Proteins
Link: https://glygen.org/glycan/G44444MB
Set type: glycan
Association: protein-ligand (chemical) associations curated from protein association studies
Measurement: association by literature curation

Genes (7):
BACE1, LTF, MMP1, NAGA, PLAT, SELL, THPO
